EGLN3 (Homo sapiens): relations recorded in curated interaction databases (part 2 of 2)

EGLN3 interacts with NCOA2 (IntAct/BioGRID) [PMID 26972000]; NCOA4 (BioGRID) [PMID 26972000]; NCOR1 (IntAct/BioGRID) [PMID 26972000]; NCOR2 (IntAct/BioGRID) [PMID 26972000]; NDC1 (BioGRID) [PMID 26972000]; NDC80 (IntAct/BioGRID) [PMID 26972000]; NDE1 (IntAct/BioGRID) [PMID 26972000]; NDEL1 (BioGRID) [PMID 26972000]; NDUFA10 (BioGRID) [PMID 26972000]; NDUFA11 (BioGRID) [PMID 26972000]; NDUFA13 (BioGRID) [PMID 26972000]; NDUFA4 (BioGRID) [PMID 26972000]; NDUFA5 (BioGRID) [PMID 26972000]; NDUFA8 (BioGRID) [PMID 26972000]; NDUFA9 (BioGRID) [PMID 26972000]; NDUFAF3 (BioGRID) [PMID 26972000]; NDUFAF4 (BioGRID) [PMID 26972000]; NDUFB10 (BioGRID) [PMID 26972000]; NDUFB4 (BioGRID) [PMID 26972000]; NDUFS1 (BioGRID) [PMID 26972000]; NDUFS2 (BioGRID) [PMID 26972000]; NDUFS3 (BioGRID) [PMID 26972000]; NDUFS7 (BioGRID) [PMID 26972000]; NDUFS8 (BioGRID) [PMID 26972000]; NEDD8 (BioGRID) [PMID 26972000].
EGLN3 interacts with NEK9 (BioGRID) [PMID 26972000]; NFATC1 (IntAct/BioGRID) [PMID 26972000]; NFATC3 (IntAct/BioGRID) [PMID 26972000]; NFKBIA (BioGRID) [PMID 26972000]; NFXL1 (BioGRID) [PMID 26972000]; NHLRC2 (BioGRID) [PMID 26972000]; NHSL1 (IntAct/BioGRID) [PMID 26972000]; NIN (BioGRID) [PMID 26972000]; NIPSNAP1 (BioGRID) [PMID 26972000]; NIPSNAP2 (BioGRID) [PMID 26972000]; NISCH (BioGRID) [PMID 26972000]; NKIRAS2 (BioGRID) [PMID 26972000]; NOB1 (BioGRID) [PMID 26972000]; NOC4L (BioGRID) [PMID 26972000]; NOL9 (BioGRID) [PMID 26972000]; NOM1 (BioGRID) [PMID 26972000]; NOSIP (BioGRID) [PMID 26972000]; NOTCH2 (IntAct/BioGRID) [PMID 26972000]; NOTCH3 (IntAct/BioGRID) [PMID 26972000]; NPEPPS (BioGRID) [PMID 26972000]; NPLOC4 (BioGRID) [PMID 26972000]; NR3C2 (IntAct/BioGRID) [PMID 26972000]; NRDC (BioGRID) [PMID 26972000]; NSF (BioGRID) [PMID 26972000]; NT5C3A (BioGRID) [PMID 26972000].
EGLN3 interacts with NT5DC2 (BioGRID) [PMID 26972000]; NTAQ1 (IntAct/BioGRID) [PMID 32296183]; NTPCR (BioGRID) [PMID 26972000]; NUB1 (BioGRID) [PMID 26972000]; NUBP1 (BioGRID) [PMID 26972000]; NUBP2 (BioGRID) [PMID 26972000]; NUCB1 (IntAct/BioGRID) [PMID 26972000]; NUF2 (IntAct/BioGRID) [PMID 26972000]; NUMB (BioGRID) [PMID 26972000]; NUP107 (BioGRID) [PMID 26972000]; NUP133 (BioGRID) [PMID 26972000]; NUP153 (BioGRID) [PMID 26972000]; NUP160 (BioGRID) [PMID 26972000]; NUP188 (BioGRID) [PMID 26972000]; NUP205 (BioGRID) [PMID 26972000]; NUP43 (BioGRID) [PMID 26972000]; NUP93 (BioGRID) [PMID 26972000]; OBI1 (IntAct/BioGRID) [PMID 26972000]; OBSL1 (BioGRID) [PMID 26972000]; OCIAD1 (BioGRID) [PMID 26972000]; OGT (BioGRID) [PMID 26972000]; OPA1 (BioGRID) [PMID 26972000]; OS9 (BIND/IntAct/BioGRID/HPRD) [PMID 15721254, 26972000]; OSBPL3 (IntAct/BioGRID) [PMID 26972000]; OSBPL6 (IntAct/BioGRID) [PMID 26972000].
EGLN3 interacts with OSBPL8 (BioGRID) [PMID 26972000]; OTUB1 (BioGRID) [PMID 26972000]; OTUD4 (BioGRID) [PMID 26972000]; OTUD5 (BioGRID) [PMID 26972000]; OTULIN (BioGRID) [PMID 26972000]; OXA1L (BioGRID) [PMID 26972000]; P3H1 (BioGRID) [PMID 26972000]; PAAF1 (BioGRID) [PMID 26972000]; PALS2 (BioGRID) [PMID 26972000]; PANK4 (BioGRID) [PMID 26972000]; PARD3 (BioGRID) [PMID 26972000]; PARG (BioGRID) [PMID 26972000]; PARK7 (BioGRID) [PMID 26972000]; PARL (BioGRID) [PMID 26972000]; PARP4 (IntAct/BioGRID) [PMID 26972000]; PARS2 (BioGRID) [PMID 26972000]; PASK (BioGRID) [PMID 26972000]; PATL1 (IntAct/BioGRID) [PMID 26972000]; PAX3 (BioGRID) [PMID 26972000]; PBDC1 (BioGRID) [PMID 26972000]; PCBP1 (BioGRID) [PMID 26972000]; PCF11 (BioGRID) [PMID 26972000]; PCGF1 (BioGRID) [PMID 26972000]; PCM1 (BioGRID) [PMID 26972000]; PCNA (BioGRID) [PMID 26972000].
EGLN3 interacts with PDCD2 (BioGRID) [PMID 26972000]; PDCD2L (BioGRID) [PMID 26972000]; PDCL (BioGRID) [PMID 26972000]; PDE12 (BioGRID) [PMID 26972000]; PDE3B (BioGRID) [PMID 26972000]; PDHA1 (BioGRID) [PMID 26972000]; PDHB (BioGRID) [PMID 26972000]; PDLIM7 (BioGRID) [PMID 26972000]; PDPR (BioGRID) [PMID 26972000]; PDZD11 (IntAct/BioGRID) [PMID 26972000]; PDZRN3 (IntAct/BioGRID) [PMID 26972000]; PEAK1 (IntAct/BioGRID) [PMID 26972000]; PEF1 (BioGRID) [PMID 26972000]; PELO (BioGRID) [PMID 26972000]; PEX1 (BioGRID) [PMID 26972000]; PFAS (BioGRID) [PMID 26972000]; PFDN1 (BioGRID) [PMID 26972000]; PFDN2 (BioGRID) [PMID 26972000]; PFDN6 (BioGRID) [PMID 26972000]; PFKM (BioGRID) [PMID 26972000]; PFN2 (BioGRID) [PMID 26972000]; PGAM5 (BioGRID) [PMID 26972000]; PGM3 (BioGRID) [PMID 26972000]; PGRMC1 (BioGRID) [PMID 26972000]; PHF3 (BioGRID) [PMID 26972000].
EGLN3 interacts with PHF8 (BioGRID) [PMID 26972000]; PHGDH (BioGRID) [PMID 26972000]; PHLDB1 (IntAct/BioGRID) [PMID 26972000]; PI4KA (BioGRID) [PMID 26972000]; PI4KB (BioGRID) [PMID 26972000]; PIK3C2A (BioGRID) [PMID 26972000]; PIK3R2 (BioGRID) [PMID 26972000]; PIK3R3 (BioGRID) [PMID 26972000]; PIK3R4 (BioGRID) [PMID 26972000]; PIPSL (BioGRID) [PMID 26972000]; PISD (BioGRID) [PMID 26972000]; PITHD1 (BioGRID) [PMID 26972000]; PITX1 (BioGRID) [PMID 26972000]; PJA1 (BioGRID) [PMID 26972000]; PJA2 (IntAct/BioGRID) [PMID 26972000]; PKHD1 (BioGRID) [PMID 26972000]; PKM (IntAct/BioGRID) [PMID 21620138]; PKP2 (BioGRID) [PMID 26972000]; PLAA (BioGRID) [PMID 26972000]; PLCH1 (BioGRID) [PMID 26972000]; PLEKHA2 (IntAct/BioGRID) [PMID 32296183]; PLEKHA5 (BioGRID) [PMID 26972000]; PLK1 (IntAct/BioGRID) [PMID 26972000]; PLOD3 (BioGRID) [PMID 26972000]; PMF1 (IntAct/BioGRID) [PMID 26972000].
EGLN3 interacts with PML (BioGRID) [PMID 26972000]; PNKD (BioGRID) [PMID 26972000]; PNO1 (IntAct/BioGRID) [PMID 26972000]; PNPLA6 (BioGRID) [PMID 26972000]; POLD1 (BioGRID) [PMID 26972000]; POLE (BioGRID) [PMID 26972000]; POLE3 (BioGRID) [PMID 26972000]; POLR1B (BioGRID) [PMID 26972000]; POLR1C (BioGRID) [PMID 26972000]; POLR1D (BioGRID) [PMID 26972000]; POLR2A (BioGRID) [PMID 26972000]; POLR2B (BioGRID) [PMID 26972000]; POLR2C (BioGRID) [PMID 26972000]; POLR2E (BioGRID) [PMID 26972000]; POLR2H (BioGRID) [PMID 26972000]; POLR2L (BioGRID) [PMID 26972000]; POLR3A (BioGRID) [PMID 26972000]; POMP (BioGRID) [PMID 26972000]; PPAT (BioGRID) [PMID 26972000]; PPFIA1 (BioGRID) [PMID 26972000]; PPIP5K2 (BioGRID) [PMID 26972000]; PPM1B (BioGRID) [PMID 26972000]; PPM1G (BioGRID) [PMID 26972000]; PPP1CA (IntAct/BioGRID) [PMID 26972000]; PPP1CC (BioGRID) [PMID 26972000].
EGLN3 interacts with PPP2CA (BioGRID) [PMID 26972000]; PPP2R1A (BioGRID) [PMID 26972000]; PPP2R1B (BioGRID) [PMID 26972000]; PPP2R2A (BioGRID) [PMID 26972000]; PPP4R1 (BioGRID) [PMID 26972000]; PPP5C (BioGRID) [PMID 26972000]; PPP6C (BioGRID) [PMID 26972000]; PPP6R1 (BioGRID) [PMID 26972000]; PPP6R2 (BioGRID) [PMID 26972000]; PPP6R3 (BioGRID) [PMID 26972000]; PPT1 (BioGRID) [PMID 26972000]; PRDX1 (BioGRID) [PMID 26972000]; PRDX2 (BioGRID) [PMID 26972000]; PRDX3 (BioGRID) [PMID 26972000]; PRDX4 (BioGRID) [PMID 26972000]; PREB (BioGRID) [PMID 26972000]; PRICKLE3 (BioGRID) [PMID 26972000]; PRIM1 (BioGRID) [PMID 26972000]; PRKAR1A (IntAct/BioGRID) [PMID 26972000]; PRKAR1B (BioGRID) [PMID 26972000]; PRKAR2A (BioGRID) [PMID 26972000]; PRKDC (BioGRID) [PMID 26972000]; PRMT1 (BioGRID) [PMID 26972000]; PRMT3 (BioGRID) [PMID 26972000]; PRMT5 (BioGRID) [PMID 26972000].
EGLN3 interacts with PROSER1 (IntAct/BioGRID) [PMID 26972000]; PRPF19 (BioGRID) [PMID 20599946]; PRR14L (BioGRID) [PMID 26972000]; PRRC2B (IntAct/BioGRID) [PMID 26972000]; PRTN3 (BioGRID) [PMID 33961781]; PSMA4 (BioGRID) [PMID 26972000]; PSMA5 (BioGRID) [PMID 26972000]; PSMB1 (BioGRID) [PMID 26972000]; PSMB2 (BioGRID) [PMID 26972000]; PSMC1 (BioGRID) [PMID 26972000]; PSMC2 (BioGRID) [PMID 26972000]; PSMC3 (BioGRID) [PMID 26972000]; PSMC4 (BioGRID) [PMID 26972000]; PSMC5 (BioGRID) [PMID 26972000]; PSMC6 (BioGRID) [PMID 26972000]; PSMD1 (BioGRID) [PMID 26972000]; PSMD11 (BioGRID) [PMID 26972000]; PSMD13 (BioGRID) [PMID 26972000]; PSMD14 (BioGRID) [PMID 26972000, 30745168]; PSMD2 (BioGRID) [PMID 26972000]; PSMD3 (BioGRID) [PMID 26972000]; PSMD4 (BioGRID) [PMID 26972000]; PSMD6 (BioGRID) [PMID 26972000]; PSMD7 (BioGRID) [PMID 26972000]; PSME3 (BioGRID) [PMID 26972000].
EGLN3 interacts with PSMF1 (BioGRID) [PMID 26972000]; PTGES3L-AARSD1 (BioGRID) [PMID 26972000]; PTOV1 (BioGRID) [PMID 26972000]; PTPN1 (BioGRID) [PMID 26972000]; PTPN13 (IntAct/BioGRID) [PMID 26972000]; PTPRK (BioGRID) [PMID 26972000]; PTRH2 (BioGRID) [PMID 26972000]; PUM1 (BioGRID) [PMID 26972000]; PYCR3 (BioGRID) [PMID 26972000]; QRICH1 (BioGRID) [PMID 26972000]; QTRT2 (BioGRID) [PMID 26972000]; R3HCC1L (IntAct/BioGRID) [PMID 26972000]; R3HDM1 (IntAct/BioGRID) [PMID 26972000]; RAB11FIP5 (IntAct/BioGRID) [PMID 26972000]; RAB39A (BioGRID) [PMID 26972000]; RAB3GAP1 (BioGRID) [PMID 26972000]; RABL3 (BioGRID) [PMID 26972000]; RAC1 (BioGRID) [PMID 26972000]; RACGAP1 (IntAct/BioGRID) [PMID 26972000]; RAD23B (BioGRID) [PMID 26972000]; RAD50 (BioGRID) [PMID 26972000]; RAD54B (BioGRID) [PMID 26972000]; RAD54L2 (IntAct/BioGRID) [PMID 26972000]; RADIL (BioGRID) [PMID 26972000]; RADX (BioGRID) [PMID 26972000].
EGLN3 interacts with RAE1 (BioGRID) [PMID 26972000]; RAF1 (BioGRID) [PMID 26972000]; RANBP1 (BioGRID) [PMID 26972000]; RANBP10 (BioGRID) [PMID 26972000]; RANBP2 (BioGRID) [PMID 26972000]; RANBP9 (BioGRID) [PMID 26972000]; RANGAP1 (BioGRID) [PMID 26972000]; RAPGEF6 (IntAct) [PMID 26972000]; RARS2 (BioGRID) [PMID 26972000]; RAVER1 (BioGRID) [PMID 26972000]; RB1CC1 (IntAct) [PMID 17986458]; RBBP7 (BioGRID) [PMID 26972000]; RBBP8NL (IntAct/BioGRID) [PMID 32296183]; RBFOX2 (BioGRID) [PMID 26972000]; RBM12B (BioGRID) [PMID 26972000]; RBM20 (IntAct/BioGRID) [PMID 26972000]; RBM27 (BioGRID) [PMID 26972000]; RBM33 (BioGRID) [PMID 26972000]; RBM4 (BioGRID) [PMID 26972000]; RBPMS (IntAct) [PMID 17986458]; RCN2 (BioGRID) [PMID 26972000]; REL (IntAct/BioGRID) [PMID 25416956, 26972000]; RELA (IntAct/BioGRID) [PMID 26972000]; RET (BioGRID) [PMID 26972000]; RFC5 (BioGRID) [PMID 26972000].
EGLN3 interacts with RHOA (BioGRID) [PMID 26972000]; RHOT2 (BioGRID) [PMID 26972000]; RICTOR (IntAct/BioGRID) [PMID 26972000]; RING1 (BioGRID) [PMID 26972000]; RIOK1 (BioGRID) [PMID 26972000]; RIOK2 (BioGRID) [PMID 26972000]; RIPK1 (BioGRID) [PMID 26612615, 26972000]; RMDN3 (BioGRID) [PMID 26972000]; RMI1 (IntAct/BioGRID) [PMID 26972000]; RMND5A (BioGRID) [PMID 26972000]; RNF10 (BioGRID) [PMID 26972000]; RNF113A (BioGRID) [PMID 26972000]; RNF126 (BioGRID) [PMID 26972000]; RNF138 (BioGRID) [PMID 26972000]; RNF40 (BioGRID) [PMID 26972000]; RNF5 (BioGRID) [PMID 26972000]; RNH1 (BioGRID) [PMID 26972000]; RO60 (BioGRID) [PMID 26972000]; ROBO1 (BioGRID) [PMID 26972000]; RPA3 (BioGRID) [PMID 26972000]; RPAP1 (BioGRID) [PMID 26972000]; RPAP2 (BioGRID) [PMID 26972000]; RPAP3 (BioGRID) [PMID 26972000]; RPL10 (BioGRID) [PMID 26972000]; RPN1 (BioGRID) [PMID 26972000].
EGLN3 interacts with RPTOR (BioGRID) [PMID 26972000]; RRM1 (BioGRID) [PMID 26972000]; RTKN (BioGRID) [PMID 26972000]; SAAL1 (BioGRID) [PMID 26972000]; SAE1 (BioGRID) [PMID 26972000]; SAMD4B (BioGRID) [PMID 26972000]; SAMHD1 (BioGRID) [PMID 26972000]; SAMM50 (BioGRID) [PMID 26972000]; SARS2 (BioGRID) [PMID 26972000]; SAV1 (IntAct/BioGRID) [PMID 26972000]; SBDS (BioGRID) [PMID 33961781]; SBF1 (BioGRID) [PMID 26972000]; SCAF8 (BioGRID) [PMID 26972000]; SCAMP3 (BioGRID) [PMID 26972000]; SCFD1 (BioGRID) [PMID 26972000]; SCO2 (BioGRID) [PMID 26972000]; SCRIB (BioGRID) [PMID 26972000]; SDE2 (BioGRID) [PMID 26972000]; SDF2L1 (BioGRID) [PMID 26972000]; SDHA (BioGRID) [PMID 26972000]; SDHB (BioGRID) [PMID 26972000]; SEC16A (IntAct/BioGRID) [PMID 26972000]; SEC22B (BioGRID) [PMID 26972000]; SEC23B (IntAct/BioGRID) [PMID 26972000]; SEC24A (BioGRID) [PMID 26972000].
EGLN3 interacts with SEC24B (IntAct/BioGRID) [PMID 26972000]; SEC61B (BioGRID) [PMID 26972000]; SECISBP2 (IntAct/BioGRID) [PMID 26972000]; SEH1L (IntAct/BioGRID) [PMID 26972000]; SEL1L (IntAct/BioGRID) [PMID 26972000]; SELENOK (BioGRID) [PMID 26972000]; SENP1 (BioGRID) [PMID 26972000]; SERPINH1 (BioGRID) [PMID 26972000]; SERTAD1 (IntAct/BioGRID) [PMID 25416956]; SETX (BioGRID) [PMID 26972000]; SFXN2 (BioGRID) [PMID 26972000]; SFXN4 (BioGRID) [PMID 26972000]; SGO2 (IntAct/BioGRID) [PMID 26972000]; SHB (IntAct/BioGRID) [PMID 26972000]; SHKBP1 (BioGRID) [PMID 26972000]; SHMT1 (BioGRID) [PMID 26972000]; SIAH2 (BioGRID) [PMID 15210114, 16958618, 25202994]; SIK2 (IntAct/BioGRID) [PMID 26972000]; SIK3 (IntAct/BioGRID) [PMID 26972000]; SIPA1L2 (IntAct/BioGRID) [PMID 26972000]; SIPA1L3 (IntAct/BioGRID) [PMID 26972000]; SIRT1 (BioGRID) [PMID 26972000]; SIVA1 (BioGRID) [PMID 26972000]; SKA1 (BioGRID) [PMID 26972000]; SKA3 (BioGRID) [PMID 26972000].
EGLN3 interacts with SKP1 (BioGRID) [PMID 26972000]; SLAIN1 (IntAct/BioGRID) [PMID 26972000]; SLC16A1 (BioGRID) [PMID 26972000]; SLC16A10 (BioGRID) [PMID 26972000]; SLC1A5 (BioGRID) [PMID 26972000]; SLC25A1 (BioGRID) [PMID 26972000]; SLC25A11 (BioGRID) [PMID 26972000]; SLC25A12 (BioGRID) [PMID 26972000]; SLC25A13 (BioGRID) [PMID 26972000]; SLC25A21 (BioGRID) [PMID 26972000]; SLC25A22 (BioGRID) [PMID 26972000]; SLC25A24 (BioGRID) [PMID 26972000]; SLC25A3 (BioGRID) [PMID 26972000]; SLC25A5 (BioGRID) [PMID 26972000]; SLC27A4 (BioGRID) [PMID 26972000]; SLC2A1 (BioGRID) [PMID 26972000]; SLC30A7 (BioGRID) [PMID 26972000]; SLC30A9 (BioGRID) [PMID 26972000]; SLC39A10 (BioGRID) [PMID 26972000]; SLC39A7 (BioGRID) [PMID 26972000]; SLC3A2 (BioGRID) [PMID 26972000]; SLC7A5 (BioGRID) [PMID 26972000]; SLIRP (BioGRID) [PMID 26972000]; SLX4 (IntAct/BioGRID) [PMID 26972000]; SMC1A (BioGRID) [PMID 26972000].
EGLN3 interacts with SMC2 (BioGRID) [PMID 26972000]; SMC3 (BioGRID) [PMID 26972000]; SMC4 (BioGRID) [PMID 26972000]; SMG5 (BioGRID) [PMID 26972000]; SMG7 (BioGRID) [PMID 26972000]; SMN1 (BioGRID) [PMID 26972000]; SMN2 (BioGRID) [PMID 26972000]; SNAP47 (BioGRID) [PMID 26972000]; SNAPIN (BioGRID) [PMID 26972000]; SNTB2 (BioGRID) [PMID 26972000]; SNW1 (BioGRID) [PMID 26972000]; SNX2 (BioGRID) [PMID 26972000]; SNX9 (BioGRID) [PMID 26972000]; SORT1 (BioGRID) [PMID 26972000]; SPC24 (BioGRID) [PMID 26972000]; SPRY2 (BioGRID) [PMID 22006925]; SPTLC1 (BioGRID) [PMID 26972000]; SQSTM1 (BioGRID) [PMID 23345396, 26972000]; SRI (BioGRID) [PMID 26972000]; SRP54 (BioGRID) [PMID 26972000]; SRPRB (BioGRID) [PMID 26972000]; SSBP1 (BioGRID) [PMID 26972000]; SSR1 (BioGRID) [PMID 26972000]; SSR3 (BioGRID) [PMID 26972000]; SSR4 (BioGRID) [PMID 26972000].
EGLN3 interacts with SSX2IP (IntAct/BioGRID) [PMID 26972000]; STIL (BioGRID) [PMID 26972000]; STIM1 (BioGRID) [PMID 26972000]; STIM2 (BioGRID) [PMID 26972000]; STIP1 (BioGRID) [PMID 26972000]; STK11IP (BioGRID) [PMID 26972000]; STK3 (IntAct/BioGRID) [PMID 26972000]; STK4 (IntAct/BioGRID) [PMID 26972000]; STOML2 (BioGRID) [PMID 26972000]; STT3A (BioGRID) [PMID 26972000]; STUB1 (BioGRID) [PMID 26972000]; STX16 (BioGRID) [PMID 26972000]; STX18 (BioGRID) [PMID 26972000]; STXBP3 (BioGRID) [PMID 26972000]; STXBP4 (BioGRID) [PMID 26972000]; SUCLA2 (BioGRID) [PMID 26972000]; SUCLG1 (BioGRID) [PMID 26972000]; SUCLG2 (BioGRID) [PMID 26972000]; SUFU (IntAct/BioGRID) [PMID 26972000]; SUMO1 (BioGRID) [PMID 25380826]; SUMO2 (BioGRID) [PMID 25380826]; SUMO3 (BioGRID) [PMID 25380826]; SYNJ2BP (BioGRID) [PMID 26972000]; TAB1 (IntAct/BioGRID) [PMID 26972000]; TAB2 (BioGRID) [PMID 26972000].
EGLN3 interacts with TAF9 (BioGRID) [PMID 26972000]; TAMM41 (BioGRID) [PMID 26972000]; TANGO6 (BioGRID) [PMID 26972000]; TAOK2 (BioGRID) [PMID 26972000]; TARBP1 (BioGRID) [PMID 26972000]; TARBP2 (BioGRID) [PMID 26972000]; TARS2 (BioGRID) [PMID 26972000]; TATDN2 (BioGRID) [PMID 26972000]; TBC1D15 (BioGRID) [PMID 26972000]; TBC1D4 (BioGRID) [PMID 26972000]; TBK1 (IntAct/BioGRID) [PMID 26972000]; TBKBP1 (IntAct/BioGRID) [PMID 26972000]; TBL1X (IntAct/BioGRID) [PMID 26972000]; TBL1XR1 (BioGRID) [PMID 26972000]; TCAF1 (BioGRID) [PMID 26972000]; TCEAL1 (BioGRID) [PMID 26972000]; TCEAL4 (BioGRID) [PMID 26972000]; TCF12 (BioGRID) [PMID 26972000]; TCF25 (BioGRID) [PMID 26972000]; TCF3 (IntAct/BioGRID) [PMID 26972000]; TCF4 (BioGRID) [PMID 26972000]; TCP1 (BioGRID) [PMID 26972000]; TECR (BioGRID) [PMID 26972000]; TELO2 (BioGRID) [PMID 26972000]; TET2 (IntAct/BioGRID) [PMID 26972000, 32963106].
EGLN3 interacts with TET3 (BioGRID) [PMID 32963106]; TFB2M (BioGRID) [PMID 26972000]; TGS1 (BioGRID) [PMID 26972000]; THEM6 (BioGRID) [PMID 26972000]; THOC1 (IntAct) [PMID 17986458]; THOC3 (BioGRID) [PMID 26972000]; THUMPD3 (BioGRID) [PMID 26972000]; TICRR (IntAct/BioGRID) [PMID 26972000]; TIMM13 (BioGRID) [PMID 26972000]; TIMM17B (BioGRID) [PMID 26972000]; TIMM21 (BioGRID) [PMID 26972000]; TIMM23 (BioGRID) [PMID 26972000]; TIMM44 (BioGRID) [PMID 26972000]; TIMM50 (BioGRID) [PMID 26972000]; TIMM8B (BioGRID) [PMID 26972000]; TIMMDC1 (BioGRID) [PMID 26972000]; TIPRL (BioGRID) [PMID 26972000]; TJAP1 (BioGRID) [PMID 26972000]; TM9SF3 (BioGRID) [PMID 26972000]; TMCO1 (BioGRID) [PMID 26972000]; TMED1 (BioGRID) [PMID 26972000]; TMED10 (BioGRID) [PMID 26972000]; TMEM131 (IntAct/BioGRID) [PMID 26972000]; TMEM165 (BioGRID) [PMID 26972000]; TMEM201 (BioGRID) [PMID 26972000].
EGLN3 interacts with TMEM209 (BioGRID) [PMID 26972000]; TMEM263 (BioGRID) [PMID 26972000]; TMEM33 (BioGRID) [PMID 26972000]; TMEM39B (BioGRID) [PMID 26972000]; TMEM69 (BioGRID) [PMID 33961781]; TMPO (IntAct/BioGRID) [PMID 26972000]; TMX3 (BioGRID) [PMID 26972000]; TNKS1BP1 (BioGRID) [PMID 26972000]; TNPO1 (BioGRID) [PMID 26972000]; TOB2 (BioGRID) [PMID 26972000]; TOM1 (BioGRID) [PMID 26972000]; TOMM22 (BioGRID) [PMID 26972000]; TOMM70 (BioGRID) [PMID 26972000]; TONSL (BioGRID) [PMID 26972000]; TOP3A (IntAct/BioGRID) [PMID 26972000]; TOPBP1 (IntAct/BioGRID) [PMID 26972000]; TOR1AIP1 (BioGRID) [PMID 26972000]; TP53 (IntAct/BioGRID) [PMID 26972000, 30067985]; TPK1 (BioGRID) [PMID 33961781]; TPP1 (BioGRID) [PMID 26972000]; TPX2 (BioGRID) [PMID 26972000]; TRABD (BioGRID) [PMID 26972000]; TRAFD1 (BioGRID) [PMID 26972000]; TRIM25 (BioGRID) [PMID 29117863]; TRIM37 (BioGRID) [PMID 26972000].
EGLN3 interacts with TRIP13 (BioGRID) [PMID 26972000]; TRIP6 (BioGRID) [PMID 26972000]; TRMT10C (BioGRID) [PMID 26972000]; TRMT112 (BioGRID) [PMID 26972000]; TROAP (IntAct/BioGRID) [PMID 26972000]; TSG101 (BioGRID) [PMID 26972000]; TSPYL1 (BioGRID) [PMID 26972000]; TSSC4 (BioGRID) [PMID 26972000]; TTC13 (IntAct/BioGRID) [PMID 26972000]; TTC17 (IntAct/BioGRID) [PMID 26972000]; TTC23L (IntAct/BioGRID) [PMID 25416956]; TTC27 (BioGRID) [PMID 26972000]; TTC4 (BioGRID) [PMID 26972000]; TTK (BioGRID) [PMID 26972000]; TTLL12 (BioGRID) [PMID 26972000]; TTLL4 (BioGRID) [PMID 26972000]; TUBA1B (BioGRID) [PMID 26972000]; TUBA1C (BioGRID) [PMID 26972000]; TUBB (BioGRID) [PMID 26972000]; TUBB1 (BioGRID) [PMID 26972000]; TUBB2A (BioGRID) [PMID 26972000]; TUBB3 (BioGRID) [PMID 26972000]; TUBB4A (BioGRID) [PMID 26972000]; TUBB4B (BioGRID) [PMID 26972000]; TUBB6 (BioGRID) [PMID 26972000].
EGLN3 interacts with TUBGCP2 (BioGRID) [PMID 26972000]; TUBGCP3 (IntAct/BioGRID) [PMID 26972000]; TUBGCP6 (IntAct/BioGRID) [PMID 26972000]; TUFM (BioGRID) [PMID 26972000]; TUT4 (BioGRID) [PMID 26972000]; TXLNA (BioGRID) [PMID 26972000]; TXN (BioGRID) [PMID 26972000]; TXNDC9 (BioGRID) [PMID 26972000]; UBAP2 (IntAct/BioGRID) [PMID 26972000]; UBAP2L (BioGRID) [PMID 26972000]; UBE2G2 (BioGRID) [PMID 26972000]; UBE2Q1 (BioGRID) [PMID 26972000]; UBL4A (BioGRID) [PMID 26972000]; UBR2 (BioGRID) [PMID 26972000]; UBR4 (BioGRID) [PMID 26972000]; UBR5 (BioGRID) [PMID 26972000]; UBR7 (BioGRID) [PMID 26972000]; UBXN1 (BioGRID) [PMID 26972000]; UBXN8 (BioGRID) [PMID 26972000]; UCHL5 (BioGRID) [PMID 26972000]; UGDH (BioGRID) [PMID 26972000]; UGGT1 (BioGRID) [PMID 26972000]; UMPS (BioGRID) [PMID 26972000]; UNC119B (BioGRID) [PMID 26972000]; UNC45A (BioGRID) [PMID 26972000].
EGLN3 interacts with UQCR10 (BioGRID) [PMID 26972000]; UQCRC1 (BioGRID) [PMID 26972000]; UQCRC2 (BioGRID) [PMID 26972000]; UQCRH (BioGRID) [PMID 26972000]; UQCRQ (BioGRID) [PMID 26972000]; URI1 (BioGRID) [PMID 26972000]; USP15 (BioGRID) [PMID 26972000]; USP24 (BioGRID) [PMID 26972000]; USP34 (BioGRID) [PMID 26972000]; USP47 (BioGRID) [PMID 26972000]; USP54 (IntAct/BioGRID) [PMID 26972000]; USP7 (BioGRID) [PMID 26972000]; USP9X (BioGRID) [PMID 26972000, 34112167]; UTRN (IntAct/BioGRID) [PMID 26972000]; VAC14 (BioGRID) [PMID 26972000]; VAPA (BioGRID) [PMID 26972000]; VBP1 (BioGRID) [PMID 26972000]; VCP (BioGRID) [PMID 26972000]; VDAC1 (BioGRID) [PMID 26972000]; VDAC2 (BioGRID) [PMID 26972000]; VDAC3 (BioGRID) [PMID 26972000]; VGLL3 (IntAct/BioGRID) [PMID 26972000]; VGLL4 (IntAct/BioGRID) [PMID 26972000]; VHL (IntAct) [PMID 17986458]; VPS45 (BioGRID) [PMID 26972000].
EGLN3 interacts with VPS4A (BioGRID) [PMID 26972000]; VWA8 (BioGRID) [PMID 26972000]; WAPL (IntAct/BioGRID) [PMID 26972000]; WDCP (BioGRID) [PMID 26972000]; WDHD1 (IntAct/BioGRID) [PMID 26972000]; WDR26 (BioGRID) [PMID 26972000]; WDR59 (IntAct/BioGRID) [PMID 26972000]; WDR6 (BioGRID) [PMID 26972000]; WDR62 (BioGRID) [PMID 26972000]; WDR7 (BioGRID) [PMID 26972000]; WDR75 (BioGRID) [PMID 26972000]; WDR77 (BioGRID) [PMID 26972000]; WDR83 (HPRD) [PMID 16407229]; WRNIP1 (BioGRID) [PMID 26972000]; WTIP (BioGRID) [PMID 22286099]; XPO1 (BioGRID) [PMID 26972000]; XPOT (BioGRID) [PMID 26972000]; XRN1 (BioGRID) [PMID 26972000]; XXYLT1 (BioGRID) [PMID 26972000]; YAP1 (IntAct/BioGRID) [PMID 26972000]; YIPF5 (BioGRID) [PMID 26972000]; YME1L1 (BioGRID) [PMID 26972000]; YPEL5 (BioGRID) [PMID 26972000]; YWHAB (BioGRID) [PMID 26972000]; YWHAE (BioGRID) [PMID 26972000].
EGLN3 interacts with YWHAQ (BioGRID) [PMID 26972000]; YWHAZ (BioGRID) [PMID 26972000]; YY1 (BioGRID) [PMID 26972000]; YY1AP1 (IntAct) [PMID 17986458]; ZBTB1 (IntAct/BioGRID) [PMID 26972000]; ZBTB10 (IntAct/BioGRID) [PMID 26972000]; ZBTB33 (BioGRID) [PMID 26972000]; ZBTB5 (BioGRID) [PMID 26972000]; ZC2HC1A (IntAct/BioGRID) [PMID 32296183]; ZC3HAV1L (BioGRID) [PMID 26972000]; ZCCHC14 (BioGRID) [PMID 26972000]; ZFP36L1 (BioGRID) [PMID 26972000]; ZFPL1 (BioGRID) [PMID 26972000]; ZFPM2 (IntAct/BioGRID) [PMID 26972000]; ZFYVE16 (IntAct/BioGRID) [PMID 26972000]; ZFYVE9 (BioGRID) [PMID 26972000]; ZGPAT (BioGRID) [PMID 26972000]; ZIC2 (BioGRID) [PMID 26972000]; ZNF106 (IntAct/BioGRID) [PMID 26972000]; ZNF24 (BioGRID) [PMID 26972000]; ZNF281 (BioGRID) [PMID 26972000]; ZNF282 (BioGRID) [PMID 26972000]; ZNF318 (IntAct/BioGRID) [PMID 26972000]; ZNF507 (BioGRID) [PMID 26972000]; ZNF593 (BioGRID) [PMID 26972000].
EGLN3 interacts with ZNF644 (BioGRID) [PMID 26972000]; ZNF655 (IntAct/BioGRID) [PMID 32296183]; ZNF703 (BioGRID) [PMID 26972000]; ZNHIT6 (BioGRID) [PMID 26972000]; ZNRD2 (IntAct/BioGRID) [PMID 26972000]; ZRANB2 (BioGRID) [PMID 26972000]; ZSWIM8 (BioGRID) [PMID 26972000]; ZWINT (BioGRID) [PMID 26972000].
EGLN3 is in a complex with HIF1A (CORUM) [PMID 15721254]; OS9 (CORUM) [PMID 15721254].